Curated Gene Ontology annotations of one organism
Evidence codes: ISS sequence or structural similarity

GTPase activity (molecular function, GO:0003924)
- L (RNA-directed RNA polymerase L): enables, ISS

host cell cytoplasm (cellular component, GO:0030430)
- L: located in, ISS

Organism: Sonchus yellow net nucleorhabdovirus
